membrane (part 1 of 2)
Drosophila melanogaster, Gene Ontology annotations

A lipid bilayer along with all the proteins and protein complexes embedded in it and attached to it.

Identifier: GO:0016020
Parent terms: is a cellular anatomical structure
Child terms with annotated genes: annulate lamellae (2); plasma membrane (1932); clathrin-coated pit (14); outer membrane (104); extrinsic component of membrane (69); organelle membrane (1540); phagophore assembly site membrane (12); nuclear outer membrane-endoplasmic reticulum membrane network (536); coated membrane (36); side of membrane (135); plasma membrane region (461); membrane protein complex (615); membrane microdomain (10)
Aspect: cellular component
Further genes annotated only to more specific terms: 1628
Evidence codes: EXP inferred from experiment; IBA biological aspect of ancestor; IC inferred by curator; IDA direct assay; IEA electronic annotation; IKR key residues; IMP mutant phenotype; ISM sequence model; ISS sequence or structural similarity; NAS non-traceable author statement; TAS traceable author statement

Genes annotated directly (575):
- 5-HT1A: located in, IEA; ISS PMID:10908591
- 5-HT1B: located in, IEA; ISS PMID:10908591
- 5-HT2A: located in, IEA; ISS PMID:10908591
- 5-HT7: located in, IEA; ISS PMID:10908591
- Ac13E: located in, ISM PMID:9287125
- Ac3: located in, NAS PMID:10656970
- ACXA: located in, IEA; ISM PMID:11180822
- ACXB: located in, IEA; ISM PMID:11180822
- ACXC: located in, IEA; ISM PMID:11180822
- ACXD: located in, IEA; ISM PMID:11180822
- ACXE: located in, IEA; ISM PMID:11180822
- Adgf-A2: located in, IDA PMID:10967093; ISM PMID:10967093
- AdipoR: located in, IEA; ISM PMID:23874700
- AdoR: located in, IEA; ISS PMID:10908591; ISM PMID:17368195
- AkhR: located in, IDA PMID:11904407; IEA; ISM PMID:11381038
- alphaSnap (alpha Soluble NSF attachment protein): located in, IDA PMID:17151602; IEA
- Amnionless: located in, ISM PMID:23264686
- amx: located in, EXP PMID:34905536; IEA
- Ance-3: located in, IEA; ISM PMID:10913309
- AnxB10: located in, IC PMID:2141610
- aph-1: located in, NAS PMID:12660785; IEA
- asrij: located in, ISM PMID:12690451
- AstA-R1: located in, IEA; ISS PMID:10908591; ISM PMID:11381038
- AstA-R2: located in, IEA; ISS PMID:10908591; ISM PMID:11381038
- AstC-R1: located in, IEA; ISS PMID:10908591; ISM PMID:11381038
- AstC-R2: located in, IEA; ISS PMID:10908591; ISM PMID:11381038
- atl: is active in, IDA PMID:36129776 | located in, IDA PMID:19633650
- ATP8A: located in, IEA; ISM PMID:21134888
- ATP8B (ATPase 8B): located in, IEA; ISM PMID:21134888
- aus: located in, ISM PMID:34085929
- Axs: located in, IEA; ISS PMID:12646877
- bai: located in, IEA; ISM PMID:15145531
- BaraC: located in, ISM PMID:35714143
- bdg: located in, IEA; ISM PMID:16916974
- beat-VI: located in, ISM PMID:11714679
- bero (belly roll): located in, IDA PMID:37309249; IEA
- betaGlu: located in, IDA PMID:6408073
- BI-1 (Bax Inhibitor-1): is active in, ISS; ISM PMID:14659883 | located in, IEA
- bib: located in, IDA PMID:19467350; IDA PMID:9367444; IEA
- blot: located in, NAS PMID:11700298; IEA; ISM PMID:16916974
- bocks: located in, IDA PMID:15035436
- bond: located in, IEA; ISM PMID:18804373
- botv: located in, NAS PMID:11832488; IEA; ISM PMID:11832488
- CadN: located in, IEA; ISS PMID:9247265
- CalpB: colocalizes with, IDA PMID:14614768 | located in, IEA
- CapaR: located in, IEA; ISM PMID:11381038
- car: located in, TAS PMID:12667755
- CCAP-R: located in, IEA; ISM PMID:11381038
- CCHa1-R: located in, IDA PMID:21110953; IEA; ISM PMID:11381038
- CCHa2-R: located in, IDA PMID:21110953; IEA; ISM PMID:11381038
- CCKLR-17D1: located in, IEA; ISS PMID:10908591; ISM PMID:11381038
- CCKLR-17D3: located in, IEA; ISS PMID:10908591; ISM PMID:11381038
- CG10311: located in, ISM PMID:26329602
- CG10804: located in, IEA; ISM PMID:16916974
- CG11537: is active in, IBA; ISM PMID:28878041 | located in, IEA
- CG12194: is active in, ISM PMID:28878041
- CG12290: located in, IEA; ISS PMID:10908591
- CG12746: is active in, IBA | located in, ISS; IEA
- CG12783: is active in, IBA; ISM PMID:28878041 | located in, IEA
- CG12825: located in, ISM PMID:26329602
- CG13196: located in, ISM PMID:20152178
- CG13229: located in, IEA; ISS PMID:10908591; ISM PMID:11381038
- CG13288: located in, ISM PMID:26329602
- CG13575: located in, IEA; ISS PMID:10908591; ISM PMID:11381038
- CG13579: located in, IEA; ISS PMID:10908591
- CG13747: located in, ISM PMID:26329602
- CG13793: located in, IEA; ISM PMID:16916974
- CG13794: located in, IEA; ISM PMID:16916974
- CG13795: located in, IEA; ISM PMID:16916974
- CG13796: located in, IEA; ISM PMID:16916974
- CG13995: located in, IEA; ISS PMID:10908591; ISM PMID:11381038
- CG14439: is active in, IBA; ISM PMID:28878041 | located in, IEA
- CG14691 (uncharacterized protein): is active in, IBA; ISM PMID:28878041 | located in, IEA
- CG15020: located in, ISM PMID:20152178
- CG15098: located in, ISM PMID:26329602
- CG15221 (uncharacterized protein): is active in, IBA; ISM PMID:28878041 | located in, IEA
- CG15279: located in, IEA; ISM PMID:16916974
- CG15553: is active in, IBA | located in, ISS; IEA
- CG15706: is active in, IBA; ISM PMID:28878041 | located in, IEA
- CG15890: is active in, IBA | located in, ISS; IEA
- CG1698: located in, IEA; ISM PMID:16916974
- CG17111: located in, ISM PMID:20152178
- CG17637: is active in, IBA; ISM PMID:28878041 | located in, IEA
- CG18281: is active in, IBA; ISM PMID:28878041 | located in, IEA
- CG18549: is active in, ISM PMID:28878041; ISM PMID:34821824 | located in, IEA
- CG2121: is active in, ISM PMID:28878041 | located in, IEA
- CG30160: located in, IEA; ISM PMID:12370414
- CG30340 (uncharacterized protein): located in, IEA; ISM PMID:11381038
- CG31103: is active in, IBA; ISM PMID:28878041 | located in, IEA
- CG31106: is active in, IBA; ISM PMID:28878041 | located in, IEA
- CG31272: is active in, IBA; ISM PMID:28878041 | located in, IEA
- CG31600: located in, IEA; ISS PMID:11122467
- CG31663: is active in, IBA; ISM PMID:28878041 | located in, IEA
- CG3168: is active in, IBA; ISM PMID:28878041 | located in, IEA
- CG31729 (uncharacterized protein): located in, IEA; ISM PMID:21134888
- CG31787: located in, IEA; ISM PMID:15145531
- CG32547: located in, IEA; ISM PMID:11381038
- CG33233: is active in, ISM PMID:28878041 | located in, IEA
- CG33234: is active in, IBA; ISM PMID:28878041 | located in, IEA
- CG33296: located in, IEA; ISM PMID:16916974
- CG33298: located in, IEA; ISM PMID:21134888
- CG33639: located in, IEA; ISS PMID:10908591; ISM PMID:11381038
- CG3638: is active in, ISM PMID:38869942 | located in, IEA
- CG3690: is active in, IBA; ISM PMID:28878041 | located in, IEA
- CG42288 (uncharacterized protein): located in, ISM PMID:26329602
- CG42853: is active in, IDA PMID:31757972
- CG4301: located in, IEA; ISM PMID:21134888
- CG43066: located in, IEA; ISM PMID:16916974
- CG4313: located in, IEA; ISS PMID:10908591
- CG4324: is active in, ISM PMID:28878041 | located in, IEA
- CG4476: located in, IEA; ISM PMID:16916974
- CG4928: is active in, ISM PMID:28878041; ISM PMID:33163493 | located in, IEA
- CG5078: is active in, IBA; ISM PMID:28878041 | located in, IEA
- CG5554: located in, ISS PMID:12766950
- CG8399: is active in, IBA | located in, IDA PMID:14499595; IEA
- CG8850: located in, IEA; ISM PMID:16916974
- CG9308: located in, IEA; ISM PMID:15145531
- CG9981: located in, IEA; ISM PMID:21134888
- CHOp24: located in, IEA; ISM PMID:15145531
- Clic: located in, IC PMID:17985355; IEA
- Cln3: is active in, ISM PMID:28878041 | located in, IEA
- Cln7: is active in, ISM PMID:28878041
- CNMaR: located in, IC PMID:24796791; IEA; ISM PMID:11381038
- colt: located in, ISM PMID:9409834
- cpx: located in, IDA PMID:23769723; ISS; IEA
- crok (crooked): located in, EXP PMID:20570942; IEA
- crq: is active in, IBA | located in, IDA PMID:8630729; IEA
- CrzR: located in, IEA; ISS PMID:10908591; ISM PMID:11381038; ISS PMID:11904407
- cyr: located in, ISM PMID:20152178
- Delta: located in, IDA PMID:15611340; IEA
- Desi: located in, ISM PMID:20937803
- Dh31-R: located in, IEA; ISS PMID:10908591; ISM PMID:11381038
- Dh44-R1 (Diuretic hormone 44 receptor 1): located in, IEA; ISS PMID:10908591; ISM PMID:11381038
- Dh44-R2: located in, IEA; ISS PMID:10908591; ISM PMID:11381038
- disp: is active in, IBA | located in, NAS PMID:11111088; IEA
- DnaJ-60: located in, IEA; ISM PMID:9372188
- Dop1R1: located in, IEA; ISS PMID:10908591
- Dop1R2: located in, IEA; ISS PMID:10908591
- Dop2R: located in, NAS PMID:12391323; IEA; ISS PMID:10908591
- DopEcR: located in, IEA; ISS PMID:10908591
- DPCoAC: located in, IEA; ISM PMID:8754822
- DppIII: located in, IDA PMID:12846841; IEA
- dpr1: located in, ISM PMID:11978823
- Drip (drip): located in, IDA PMID:15800049; IEA
- drk: located in, EXP PMID:8462098; IEA
- drpr: located in, NAS PMID:15342648
- dy: located in, ISS PMID:12172795
- Eaat1: located in, IC PMID:10704415; IEA
- Eaat2: located in, IC PMID:10704415; IEA
- eater: located in, ISM PMID:16239149
- eca: located in, ISM PMID:15145531
- egh: located in, NAS PMID:9012507
- Eglp1: located in, IEA; ISS PMID:15800049
- Eglp2: located in, IEA; ISS PMID:15800049
- Eglp3: located in, IEA; ISS PMID:15800049
- Eglp4: located in, IEA; ISS PMID:15800049
- ema: located in, IDA PMID:20194640
- EndoA: is active in, IBA | located in, IDA PMID:22998870; IEA
- EndoB: is active in, IBA | located in, IDA PMID:24401369; ISS
- Ent1: located in, IEA; ISM PMID:12384580
- Ent2: located in, IEA; ISM PMID:12384580
- Ent3: located in, IEA; ISM PMID:12384580
- ETHR: located in, IEA; ISS PMID:10908591; ISM PMID:11381038
- FER: located in, EXP PMID:9038371; IEA
- Fie: located in, ISM PMID:12640618; ISM PMID:26329602
- Fili: located in, IEA; ISM PMID:15798200
- FMRFaR: located in, NAS PMID:12438685; IEA; ISM PMID:11381038
- frj: is active in, IBA | located in, IDA PMID:19864461; IEA
- fz: located in, TAS PMID:10360843; NAS PMID:2174014; IEA
- fz2: located in, NAS PMID:8717036; IEA
- fz3: located in, NAS PMID:10498678; IEA
- fz4: located in, IEA; ISS PMID:10908591
- fzo: located in, TAS PMID:12778126; IEA
- GABA-B-R1: located in, IEA; ISS PMID:10908591
- GABA-B-R2: located in, IEA; ISS PMID:10908591
- GABA-B-R3: located in, IEA; ISS PMID:10908591
- Gat: located in, IEA; ISM PMID:16916974
- glec: located in, IEA; ISS PMID:8631270
- Glg1: located in, IDA PMID:12029485; IEA
- GluClalpha: located in, IC PMID:8702744; IEA
- GlyT: located in, IEA; ISM PMID:16916974
- gogo: located in, IEA; ISM PMID:18341990
- Gos28: located in, IDA PMID:25261468; IEA
- GPHR (Golgi pH Regulator): located in, IEA; ISM PMID:24357227
- Gr10a: located in, NAS PMID:11516643; IEA
- Gr21a: located in, NAS PMID:10710312; NAS PMID:11516643; IEA
- Gr22a: located in, NAS PMID:11516643; IEA
- Gr22b: located in, IEA; ISM PMID:14608037
- Gr22c: located in, NAS PMID:11516643; IEA
- Gr22d: located in, IEA; ISM PMID:14608037
- Gr22e (Gustatory receptor 22e): located in, NAS PMID:11516643; IEA
- Gr22f: located in, NAS PMID:11516643; IEA
- Gr23a: located in, NAS PMID:10710312; NAS PMID:11516643; IEA
- Gr28a: located in, NAS PMID:11516643; IEA
- Gr28b: located in, NAS PMID:11516643; IEA
- Gr2a: located in, NAS PMID:10710312; NAS PMID:11516643; IEA
- Gr32a: located in, NAS PMID:10710312; NAS PMID:11516643; IEA
- Gr33a: located in, NAS PMID:11516643; IEA
- Gr36a: located in, NAS PMID:11516643; IEA
- Gr36b: located in, NAS PMID:11516643; IEA
- Gr36c: located in, NAS PMID:11516643; IEA
- Gr39a: located in, NAS PMID:10710312; NAS PMID:11516643; IEA
- Gr39b: located in, NAS PMID:10710312; NAS PMID:11516643; IEA
- Gr43a: located in, NAS PMID:10710312; NAS PMID:11516643; IEA
- Gr57a: located in, NAS PMID:10710312; NAS PMID:11516643; IEA
- Gr58a: located in, NAS PMID:10710312; NAS PMID:11516643; IEA
- Gr58b: located in, NAS PMID:10710312; NAS PMID:11516643; IEA
- Gr58c: located in, NAS PMID:10710312; NAS PMID:11516643; IEA
- Gr59c: located in, NAS PMID:10710312; NAS PMID:11516643; IEA
- Gr59d: located in, NAS PMID:10710312; NAS PMID:11516643; IEA
- Gr59e (Gustatory receptor 59e): located in, NAS PMID:10710312; NAS PMID:11516643; IEA
- Gr59f: located in, NAS PMID:10710312; NAS PMID:11516643; IEA
- Gr5a: located in, NAS PMID:10710312; NAS PMID:11516643; NAS PMID:11566105; IEA
- Gr61a: located in, NAS PMID:11516643; IEA
- Gr63a (Gustatory receptor 63a): located in, NAS PMID:11516643; IEA
- Gr64a: located in, NAS PMID:11516643; IEA
- Gr64b: located in, NAS PMID:11516643; IEA
- Gr64c: located in, NAS PMID:11516643; IEA
- Gr64d (Gustatory receptor 64d): located in, NAS PMID:11516643; IEA
- Gr64f: located in, NAS PMID:11516643; IEA
- Gr66a (Gustatory receptor 66a): located in, NAS PMID:11516643; IEA
- Gr68a: located in, NAS PMID:11516643; IEA
- Gr77a: located in, NAS PMID:10710312; NAS PMID:11516643; IEA
- Gr85a: located in, NAS PMID:11516643; IEA
- Gr89a: located in, IEA; ISM PMID:14608037
- Gr8a: located in, NAS PMID:11516643; IEA
- Gr92a: located in, NAS PMID:11516643; IEA
- Gr93a: located in, NAS PMID:10710312; NAS PMID:11516643; IEA
- Gr93b: located in, NAS PMID:10710312; NAS PMID:11516643; IEA
- Gr93c: located in, NAS PMID:10710312; NAS PMID:11516643; IEA
- Gr94a: located in, NAS PMID:10710312; IEA
- Gr97a: located in, NAS PMID:10710312; IEA
- Gr98a (Gustatory receptor 98a): located in, NAS PMID:10710312; IEA
- Gr98b: located in, NAS PMID:10710312; IEA
- Gr98c: located in, NAS PMID:10710312; IEA
- Gr98d: located in, NAS PMID:10710312; IEA
- Gr9a: located in, IEA; ISM PMID:14608037
- Grd: located in, TAS PMID:8189252; IEA
- Grl36a: is active in, ISM PMID:36803935
- Grl36b: is active in, ISM PMID:36803935
- Grl40a: is active in, ISM PMID:36803935
- Grl43a: is active in, ISM PMID:36803935
- Grl58a: is active in, ISM PMID:36803935
- Grl62a: is active in, ISM PMID:36803935
- Grl62b: is active in, ISM PMID:36803935
- Grl62c: is active in, ISM PMID:36803935
- Grl65a: is active in, ISM PMID:36803935 | located in, IEA
- GrlHz: is active in, ISM PMID:36803935
- hbt: is active in, IBA | located in, ISS
- hec: located in, IEA; ISS PMID:10908591; ISM PMID:11381038
- HisCl1: located in, IEA; ISM PMID:11714703
- hpo: located in, IDA PMID:20159598
- Hs3st-A: located in, TAS PMID:15452147
- Hs3st-B: located in, TAS PMID:15452147
- ihog: located in, IDA PMID:16630821; IEA
- inaF-A: located in, ISS PMID:17968007
- inaF-D (inaF-D): located in, ISS PMID:17968007
- ine: located in, NAS PMID:11880499; IEA; ISM PMID:16916974
- Inx2: located in, NAS PMID:10352230; IEA
- Inx3: located in, NAS PMID:10888681; IEA
- Inx5: located in, NAS PMID:11960713
- Inx6: located in, NAS PMID:11960713
- Inx7: located in, NAS PMID:10352230
- Ir100a: located in, ISM PMID:19135896
- Ir10a: located in, ISM PMID:19135896
- Ir11a: located in, ISM PMID:19135896
- Ir20a: located in, ISM PMID:19135896
- Ir21a: located in, IEA; ISM PMID:19135896
- Ir25a: located in, IEA; ISM PMID:19135896
- Ir31a: located in, IEA; ISM PMID:19135896
- Ir40a (Ionotropic receptor 40a): located in, IEA; ISM PMID:19135896
- Ir41a: located in, ISM PMID:19135896
- Ir47a: located in, ISM PMID:19135896
- Ir48b: located in, ISM PMID:19135896
- Ir48c: located in, ISM PMID:19135896
- Ir51b: located in, ISM PMID:19135896
- Ir52a: located in, ISM PMID:19135896
- Ir52b: located in, ISM PMID:19135896
- Ir52c: located in, ISM PMID:19135896
- Ir52d: located in, ISM PMID:19135896
- Ir54a: located in, ISM PMID:19135896
- Ir56a: located in, ISM PMID:19135896
- Ir56b: located in, ISM PMID:19135896
- Ir56c: located in, ISM PMID:19135896
- Ir56d (Ionotropic receptor 56d): located in, ISM PMID:19135896
- Ir60a: located in, ISM PMID:19135896
- Ir60b: located in, ISM PMID:19135896
- Ir60d: located in, ISM PMID:19135896
- Ir60e: located in, ISM PMID:19135896
- Ir62a: located in, ISM PMID:19135896
- Ir64a: located in, IEA; ISM PMID:19135896
- Ir67a (Ionotropic receptor 67a): located in, ISM PMID:19135896
- Ir67b: located in, ISM PMID:19135896
- Ir67c: located in, ISM PMID:19135896
- Ir68a: located in, IEA; ISM PMID:19135896
- Ir68b (Ionotropic receptor 68b): located in, IEA; ISM PMID:19135896
- Ir75a: located in, IEA; ISM PMID:19135896
- Ir75b: located in, IEA; ISM PMID:19135896
- Ir75c: located in, IEA; ISM PMID:19135896
- Ir75d: located in, IEA; ISM PMID:19135896
- Ir76a: located in, ISM PMID:19135896
- Ir76b: located in, IEA; ISM PMID:19135896
- Ir7a: located in, ISM PMID:19135896
- Ir7b: located in, ISM PMID:19135896
- Ir7c: located in, IEA; ISM PMID:19135896
- Ir7d: located in, ISM PMID:19135896
- Ir7e: located in, ISM PMID:19135896
- Ir7f: located in, ISM PMID:19135896
- Ir7g: located in, ISM PMID:19135896
- Ir84a: located in, IEA; ISM PMID:19135896
- Ir85a: located in, ISM PMID:19135896
- Ir87a: located in, ISM PMID:19135896
- Ir8a: located in, IEA; ISM PMID:19135896
- Ir92a: located in, ISM PMID:19135896
- Ir93a: located in, IEA; ISM PMID:19135896
- Ir94a: located in, ISM PMID:19135896
- Ir94b: located in, ISM PMID:19135896
- Ir94c: located in, ISM PMID:19135896
- Ir94d: located in, ISM PMID:19135896
- Ir94e: located in, ISM PMID:19135896
- Ir94f: located in, ISM PMID:19135896
- Ir94g: located in, ISM PMID:19135896
- Ir94h: located in, ISM PMID:19135896
- Irk1: located in, IDA PMID:11964404; IEA
- Irk2: located in, IDA PMID:11964404; IEA
- Irk3: located in, IEA; ISS PMID:11964404
- Itgbn: located in, IDA PMID:23426364; IEA
- jef: is active in, IBA; ISM PMID:28878041 | located in, IEA
- KCNQ: is active in, IBA | located in, IDA PMID:21915266; IEA
- Kua: located in, IEA; ISM PMID:11076860
- kune: located in, IMP PMID:28977027; IEA
- lbm: located in, IEA; ISS PMID:11122467; ISM PMID:12370414
- Lfg: is active in, ISS; ISM PMID:28002605 | located in, IEA
- Lgr1: located in, IEA; ISM PMID:11381038
- Lgr3: located in, IEA; ISM PMID:11381038
- Lgr4: located in, IEA; ISS PMID:10908591; ISM PMID:11381038
- List (Lithium-inducible SLC6 transporter): located in, IEA; ISM PMID:16916974
- Lkr (Leucokinin receptor): located in, IEA; ISS PMID:10908591; ISM PMID:11381038
- loj: located in, IEA; ISM PMID:15145531
- Lrt: located in, IDA PMID:19793885
- m: located in, ISS PMID:12172795
- mAChR-A: located in, IEA; ISS PMID:10908591
- mAChR-B: located in, IEA; ISS PMID:10908591
- mAChR-C: located in, IEA; ISS PMID:10908591
- mah: is active in, NAS PMID:28193893 | located in, IEA
- Mcr: located in, ISM PMID:24496626
- Mctp: located in, IEA; ISS PMID:15528213
- Mer: located in, IDA PMID:9647651
- mey: located in, ISM PMID:20152178
- mGluR: located in, IEA; ISS PMID:10908591
- mira: located in, IDA PMID:21490958; IDA (part of neuroblast (sensu Vertebrata)) PMID:21490958
- moody: located in, IEA; ISS PMID:10908591
- mrva: is active in, ISM PMID:28878041
- Msr-110: located in, ISM PMID:8562421
- MsR1: located in, IEA; ISS PMID:10908591; ISM PMID:11381038
- MsR2: located in, IEA; ISS PMID:10908591; ISM PMID:11381038
- mth: located in, TAS PMID:10908591; IEA
- mthl1 (methuselah-like 1): located in, IEA; ISS; ISS PMID:10908591
- mthl10: located in, IEA; ISS; ISS PMID:10908591
- mthl2: located in, IEA; ISS; ISS PMID:10908591
- mthl3: located in, IEA; ISS; ISS PMID:10908591
- mthl4: located in, IEA; ISS; ISS PMID:10908591
- mthl5: located in, IEA; ISS; ISS PMID:10908591
- mthl6: located in, IEA; ISS; ISS PMID:10908591
- mthl7: located in, IEA; ISS; ISS PMID:10908591
- mthl8: located in, ISS; ISS PMID:10908591
- mthl9: located in, ISS; ISS PMID:10908591
- mtm: is active in, IBA | located in, IDA PMID:20696708
- mtt: located in, IEA; ISS PMID:10908591
- Mvl: located in, IDA PMID:17932044; IEA
- N: located in, IDA PMID:15611340; IEA
- NAAT1: located in, IEA; ISM PMID:16916974
- Nach (nach): located in, NAS PMID:12571352; IEA; ISS
- nAChRalpha5: located in, IDA PMID:19944756; IEA
- nAChRalpha6: located in, IDA PMID:19944756; IEA
- Nckx30C: located in, IDA PMID:10545508; IEA; ISS PMID:12502573
- Nct: located in, NAS PMID:12660785; IEA
- neo: located in, ISM PMID:20152178
- Nep1: located in, ISM PMID:24395329
- Nep2: located in, ISM PMID:24395329
- Nep3: located in, ISM PMID:24395329
- Nep4: located in, ISM PMID:19880729; ISM PMID:24395329
- Nep5: located in, ISM PMID:24395329
- nes: is active in, IBA | located in, NAS PMID:10446276; IDA PMID:19864461; IEA
- NimA: is active in, IBA | located in, ISM PMID:17363253
- NimC1: located in, ISM PMID:17363253
- NimC2: located in, ISM PMID:17363253
- NimC4: located in, ISM PMID:17363253
- ninaA: located in, IDA PMID:1707759; IEA
- ninaC: located in, EXP PMID:25822849; IEA
- Nmdar1: located in, IDA PMID:15823532; IEA
- Nmdar2: located in, IDA PMID:15823532; IEA
- Nmt: located in, IDA PMID:9044045; IEA
- Npc1a (Niemann-Pick type C-1a): is active in, ISM PMID:29649482 | located in, IEA
- Npc1b: is active in, ISM PMID:29649482
- NPFR: located in, IEA; ISS PMID:10908591; ISM PMID:11381038; ISM PMID:11897397
- Nrg: located in, IMP PMID:28977027
- Ntl: located in, IEA; ISM PMID:16916974
- nyo: located in, ISM PMID:20152178
- Oamb: located in, NAS PMID:15816867; IEA
- Octbeta1R (Octopamine beta1 receptor): located in, NAS PMID:15816867; IEA
- Octbeta2R: located in, IEA; ISS PMID:10908591
- Octbeta3R (Octopamine beta3 receptor): located in, IEA; ISS PMID:10908591
- ogre (optic ganglion reduced): located in, NAS PMID:1963867; IEA
- opm: located in, IEA; ISM PMID:15145531
- Or19b: located in, IEA; ISM PMID:14608037
- Or22a: located in, NAS PMID:10069338; NAS PMID:10089887; IEA
- Or22b: located in, NAS PMID:10069338; NAS PMID:10089887; IEA
- Or22c: located in, NAS PMID:10069338; IEA
- Or23a: located in, NAS PMID:10069338; NAS PMID:10089887; IEA
- Or24a: located in, NAS PMID:10069338; IEA
- Or2a: located in, NAS PMID:10069338; NAS PMID:10458908; IEA
- Or33a (Odorant receptor 33a): located in, NAS PMID:10069338; NAS PMID:10089887; IEA
- Or33b: located in, NAS PMID:10069338; NAS PMID:10089887; IEA
- Or33c: located in, NAS PMID:10069338; NAS PMID:10089887; NAS PMID:10458908; IEA
